# developmental delay, hypotonia, and impaired language

Organism: Homo sapiens
Source: Rat Genome Database disease ontology annotations
Evidence codes: IAGP association of genotype and phenotype

An autosomal dominant intellectual developmental disorder characterized by variably impaired intellectual development usually with hypotonia, mild motor delay, and language difficulties that has material basis in heterozygous mutation in the FBXW7 gene on chromosome 4q31.

Genes annotated directly (1):
- FBXW7 (F-box and WD repeat domain containing 7): IAGP from ClinVar; IAGP from OMIM; IAGP from ClinVar PMID:24332040; 3 more

Identifier: DOID:0070420
Synonyms: DEDHIL; FBXW7-RELATED CONDITION
Parent terms: is a autosomal dominant intellectual developmental disorder; is a Language Development Disorders; is a Muscle Hypotonia; is a Developmental Disabilities
